# Metabolism of steroid hormones and vitamin D

Organism: Homo sapiens
Source: Harmonizome dataset Reactome Pathways 2014
Set type: pathway

Genes (33):
- AKR1B1 (aldo-keto reductase family 1 member B)
- CGA (glycoprotein hormones, alpha polypeptide)
- CUBN (cubilin)
- CYP11A1 (cytochrome P450 family 11 subfamily A member 1)
- CYP11B1 (cytochrome P450 family 11 subfamily B member 1)
- CYP11B2 (cytochrome P450 family 11 subfamily B member 2)
- CYP17A1 (cytochrome P450 family 17 subfamily A member 1)
- CYP19A1 (cytochrome P450 family 19 subfamily A member 1)
- CYP21A2 (cytochrome P450 family 21 subfamily A member 2)
- CYP24A1 (cytochrome P450 family 24 subfamily A member 1)
- CYP27B1 (cytochrome P450 family 27 subfamily B member 1)
- CYP2R1 (cytochrome P450 family 2 subfamily R member 1)
- FDX1 (ferredoxin 1)
- FDX2 (ferredoxin 2)
- FDXR (ferredoxin reductase)
- GC (GC vitamin D binding protein)
- HSD11B1 (hydroxysteroid 11-beta dehydrogenase 1)
- HSD17B1 (hydroxysteroid 17-beta dehydrogenase 1)
- HSD17B12 (hydroxysteroid 17-beta dehydrogenase 12)
- HSD17B3 (hydroxysteroid 17-beta dehydrogenase 3)
- HSD3B1 (hydroxy-delta-5-steroid dehydrogenase, 3 beta- and steroid delta-isomerase 1)
- HSD3B2 (hydroxy-delta-5-steroid dehydrogenase, 3 beta- and steroid delta-isomerase 2)
- LGMN (legumain)
- LHB (luteinizing hormone subunit beta)
- LRP2 (LDL receptor related protein 2)
- POMC (proopiomelanocortin)
- SRD5A1 (steroid 5 alpha-reductase 1)
- SRD5A2 (steroid 5 alpha-reductase 2)
- SRD5A3 (steroid 5 alpha-reductase 3)
- STAR (steroidogenic acute regulatory protein)
- STARD4 (StAR related lipid transfer domain containing 4)
- STARD5 (StAR related lipid transfer domain containing 5)
- STARD6 (StAR related lipid transfer domain containing 6)
